Organism: Schizosaccharomyces pombe
Source: PomBase single-locus phenotype annotations

Genes whose perturbation gives this phenotype (6):
- act1 (actin): act1-R183A,D184A (amino_acid_mutation, Not assayed or wild type, microscopy) PMID:18562692
- arp3 (ARP2/3 actin-organizing complex actin-related protein subunit Arp3): arp3-c1 (amino_acid_mutation, Not assayed or wild type, microscopy) PMID:11231572
- cdc3 (profilin): cdc3-313 (unknown, Not assayed or wild type, microscopy) PMID:11231572
- cdc8 (tropomyosin): cdc8-382 (unknown, Not assayed or wild type, microscopy) PMID:8834798
- myo1 (myosin I myo1): myo1-S361A (amino_acid_mutation, Not assayed or wild type, microscopy) PMID:19808887; myo1-S361D (amino_acid_mutation, Not assayed or wild type, microscopy) PMID:19808887
- rax2 (cell polarity factor Rax2): rax2delta (deletion, microscopy) PMID:17085965

Phenotype: normal actin cortical patch morphology
A physical cellular phenotype observed in the vegetative growth phase of the life cycle in which the size, shape, and structure of actin cortical patches are normal (i.e. indistinguishable from wild type).
Identifier: FYPO:0002022
Synonyms: normal actin cortical patch morphology during vegetative growth; normal actin patch morphology; normal F-actin patch morphology
Parent terms: is a normal subcellular component during vegetative growth
